# NR0B1 human tf ARCHS4 coexpression

Organism: Homo sapiens
Source: Enrichr library ARCHS4 TFs Coexp
Set type: genes whose expression correlates most with the named gene across public RNA-seq samples
Resource: http://amp.pharm.mssm.edu/archs4

Genes (299):
PDX1, C2CD4B, PRELID3B, MIER1, CPNE8, PAM, ALDH1A1, PAX6, MCOLN3, RLIMP1, RALGAPA1, CHST9, FFAR1, USP41P, KMT2C, ACVR1C, NPC1L1, CAMKK1, SYNGR4, ABCC8, NKX2-2, GCH1, PEMT, RAI2, DDIT3,
CEP15, SAR1B, RP1-228P16.7, USP17L23, IGFL1P1, BEX1, TTC39A, ARFGEF3, TRPM7, GC, TATDN2P2, HADH, CRYBA2, A1CF, RP11-723O4.3, RP11-728K20.1, CBX6, USP17L9P, GLIS3, IL20RA, SLC30A8, RP11-724O16.1, WSB2, CYSTM1, FAM174B,
FOCAD, ATP6V1G1, SLC7A8, DNAJC12, CTBS, CEP126, BMP5, CASR, CD99, MRAP2, CTD-2272G21.2, NXF1, RAB22A, SCGN, PAPSS2, SCG2, SSR4, DAPL1, RNASEK, RBBP5, UCN3, BEX5, ETFRF1, RAB26, CYP4V2,
NAA20, SYT13, PCSK2, PARM1, MIA2, TENT5A, AKR1C2, ELAPOR1, CPA5, RIN2, ATP6V0E1, SEC11C, OR1R1, TMEM106B, SPCS1, AHCYL1, IAPP, ANKRD40, MAPRE2, RP11-71H17.1, PTGR1, SSR1, ZSWIM5, LRP11, CHURC1,
TUSC3, MBOAT4, NSF, ST8SIA3, KCNK16, IGLV3-13, NR0B2, KCNMB2, RGS9, TMED4, SVIP, RP11-262H14.11, USP2, GCG, FAAH2, KCNK3, PALS2, PLCXD3, HEPACAM2, RP11-460G11.2, TASP1, PIGFP2, EGR4, UBE2G2, TUNAR,
RP11-411B10.4, ATP6AP2, GPRASP2, ADCYAP1, ZDHHC2, REEP3, OR7E28P, THAP5, TCTA, VWA5B2, PSEN2, RP11-234B24.6, CGRRF1, PCSK1, TMEM176B, GIPR, FAM167A, ELL2, CFC1B, TM4SF4, CIROZ, RP11-5A11.1, PRXL2C, SERTM1, RFX6,
ANXA7, GAS2, ING3, SCG3, KCNA5, TSPEAR, PLCE1, TPD52, INS-IGF2, ENTPD3, TMEM236, C2CD4A, GLRA1, SRPRB, ZDHHC8BP, ATP8A2P2, SPATA45, SIM1, RRAGD, CALCOCO2, SST, RSPH14, FAM222A, RAB21, TBC1D24,
ENPP5, SERTAD4BP, CHGB, MAPDA, TTR, CFC1, RAB3B, SLC35G2, SGCE, TSPYL1, TMEM59, AKR1C1, FAP, HOOK1, C2orf76, BNIP3P5, GCK, AKAIN1, CPE, RGS4, USH1C, TMED6, CHGA, TVP23CP2, EGR1,
GCLM, DNAJC3, MAFA, RIMBP2, RGL3, WNT4, AKR1B10, HMGCLL1, ZNF284, CNTN1, RNASEK-C17orf49, G6PC2, SLC41A2, CTD-2372A4.1, ENPP2, FHIP2A, BNIP3P16, RNF183, TTC8, SLC7A2, TMEM14A, MOB1B, PTEN, POU2AF2, PTPRN,
PTPN3, IFT80, RP11-310A13.2, SLC35F3, CADPS, INS, FAM76A, ATPSCKMT, GHSR, TTLL13, TMEM37, SLC2A13, PRRG2, SRXN1, RBBP4P5, ARHGAP1, PHKG1, GNAS, ETFBKMT, MYO3A, CACUL1, IGIP, CNNM1, RPH3AL, RGPD5,
SLC25A34, AP3B2, FXYD6-FXYD2, ARX, ERO1B, RP11-115M14.1, LIN7C, NEUROD1, TRIM16L, CD63, LOXL4, KCNK17, C10orf95, DNAJC16, GOLT1A, HSD17B14, FITM2, GSTO2, RNF6, SLC35B1, RGS20, PER2, SLC60A1, ZNF511, PCBD1,
NT5DC3, CSNK1A1, ERLN, GAD2, SEC22B, NPTX2, FAM110C, SSTR3, RP11-385J1.3, RP11-40A7.2, SHISAL2B, PIGP, MRLN, QPCT, PFKFB2, KCNJ11, MTMR7, ISL1, DEPP1, FXYD2, ARL1, GEMIN8P4, SEC24D, IRF2BP2
